Set: obstructive lung disease
Species: Homo sapiens
Database: Harmonizome dataset GWASdb SNP-Phenotype Associations
Link: http://jjwanglab.org/gwasdb/gwasdb2/gwasdb2/go_trait/HP:0006536
Set type: phenotype
Association: gene-phenotype associations by manual GWAS curation
Measurement: genetic association by data aggregation from genome-wide association and other genetic association studies

Genes (100):
SCGB1A1, ABCC1, TTC41P, NDUFS4, MAPK10, TLN2, HYKK, HTR4, SLC39A10, CACNA1I, PRKCH, THSD4, CHRNA5, LOC284294, SPATA13, DCDC2, RARB, ATP2C2, PTPRD, TMEM254, CALN1, CREB5, ADGRG6, FAM13A, SEZ6L,
SRP72, TBCK, ITPR1, SEMA7A, SEPTIN9, MAP3K13, ANXA11, HLA-C, RAB4B, SFTPD, PSORS1C1, IREB2, FTO, RNF150, CHRNA3, CDYL, PLCE1, ANXA5, FAM227B, MIR99AHG, FGF7, COL1A2, P2RX7, JAKMIP3, CNTN5,
PTGS2, EYA1, MAST3, SERINC5, NTM, HYDIN, KAZN, WWTR1, GSG1L, ERC2, KCNH1, MLF1, FOXP1, ADARB1, RARRES1, MIA2, GFM1, LXN, UST, SCNN1B, MEAF6, EEPD1, PLAGL1, CSMD1, TAF3,
ATP11A, LRRTM4, ERBB4, SDC2, IL17RA, SIAH3, SGCZ, RAB3C, CDKAL1, C6orf58, ROPN1, CNTN4, STMN2, STK39, MYO18B, AKAP13, STON2, OFCC1, PPFIBP2, PDE1A, ABCB11, KCNQ4, PAX8, SUSD4, GNG4
